Relations of Homo sapiens C7orf50 in curated interaction databases, through Pathway Commons

C7orf50 interacts with ABT1 (BioGRID) [PMID 33961781]; ADARB1 (BioGRID) [PMID 24778252, 33961781]; ALDH1B1 (IntAct/BioGRID) [PMID 30021884]; ANLN (BioGRID) [PMID 31586073]; APP (BioGRID) [PMID 21244100, 21832049]; AURKAIP1 (IntAct/BioGRID) [PMID 29568061]; BCAR1 (BioGRID) [PMID 33001583]; BET1 (IntAct/BioGRID) [PMID 29568061]; CAND1 (IntAct/BioGRID) [PMID 21145461]; CBX6 (BioGRID) [PMID 33961781]; CCDC124 (BioGRID) [PMID 35271311]; CCDC140 (BioGRID) [PMID 33961781]; CCDC85B (IntAct/BioGRID/HPRD) [PMID 16189514]; CGAS (BioGRID) [PMID 30471916]; CHD3 (BioGRID) [PMID 28977666]; CHD4 (BioGRID) [PMID 28977666]; CHMP4C (BioGRID) [PMID 31586073]; CNBP (BioGRID) [PMID 33961781]; COPS5 (IntAct/BioGRID) [PMID 21145461]; CUL1 (IntAct/BioGRID) [PMID 21145461]; CYLD (BioGRID) [PMID 27591049]; DDRGK1 (BioGRID) [PMID 32807901]; DGCR8 (BioGRID) [PMID 33961781]; DOT1L (BioGRID) [PMID 35850772]; DUX4 (IntAct/BioGRID) [PMID 26816005].
C7orf50 interacts with ECT2 (BioGRID) [PMID 31586073]; EFTUD2 (BioGRID) [PMID 28515276]; EPHA1 (IntAct/BioGRID) [PMID 35384245]; ESR1 (BioGRID) [PMID 33731348]; ESR2 (BioGRID) [PMID 29509190]; ETV3 (IntAct/BioGRID) [PMID 35140242]; ETV4 (IntAct/BioGRID) [PMID 35140242]; FBL (IntAct/BioGRID) [PMID 29568061]; FBXO25 (BioGRID) [PMID 23940030]; FBXW7 (BioGRID) [PMID 33658012]; FGFBP1 (BioGRID) [PMID 33961781]; FLT3 (IntAct/BioGRID) [PMID 35384245]; FMR1 (IntAct) [PMID 32525608]; FOXA1 (BioGRID) [PMID 30572598]; FZR1 (BioGRID) [PMID 33306668]; G3BP2 (BioGRID) [PMID 35271311]; GRN (IntAct) [PMID 32814053]; GRSF1 (BioGRID) [PMID 29395067, 32877691]; H1-1 (BioGRID) [PMID 26186194, 33961781]; H1-4 (BioGRID) [PMID 33961781]; H3-3A (BioGRID) [PMID 36089195]; H3-3B (BioGRID) [PMID 36089195]; H3C1 (IntAct/BioGRID) [PMID 29568061, 36089195]; H3C10 (IntAct/BioGRID) [PMID 29568061, 36089195]; H3C11 (IntAct/BioGRID) [PMID 29568061, 36089195].
C7orf50 interacts with H3C12 (IntAct/BioGRID) [PMID 29568061, 36089195]; H3C2 (IntAct/BioGRID) [PMID 29568061, 36089195]; H3C3 (IntAct/BioGRID) [PMID 29568061, 36089195]; H3C4 (IntAct/BioGRID) [PMID 29568061, 36089195]; H3C6 (IntAct/BioGRID) [PMID 29568061, 36089195]; H3C7 (IntAct/BioGRID) [PMID 29568061, 36089195]; H3C8 (IntAct/BioGRID) [PMID 29568061, 36089195]; H4C1 (BioGRID) [PMID 30804502]; H4C11 (BioGRID) [PMID 30804502]; H4C12 (BioGRID) [PMID 30804502]; H4C13 (BioGRID) [PMID 30804502]; H4C14 (BioGRID) [PMID 30804502]; H4C15 (BioGRID) [PMID 30804502]; H4C16 (BioGRID) [PMID 30804502]; H4C2 (BioGRID) [PMID 30804502]; H4C3 (BioGRID) [PMID 30804502]; H4C4 (BioGRID) [PMID 30804502]; H4C5 (BioGRID) [PMID 30804502]; H4C6 (BioGRID) [PMID 30804502]; H4C8 (BioGRID) [PMID 30804502]; H4C9 (BioGRID) [PMID 30804502]; HABP4 (BioGRID) [PMID 28695742]; HBP1 (BioGRID) [PMID 29911972]; HDGF (IntAct/BioGRID) [PMID 21907836]; HMGCS1 (BioGRID) [PMID 19953087].
C7orf50 interacts with HNRNPH1 (BioGRID) [PMID 26760575]; HNRNPL (BioGRID) [PMID 28611215]; HTT (IntAct) [PMID 32814053]; HULC (BioGRID) [PMID 32572027]; IFI16 (IntAct/BioGRID) [PMID 25665578]; IL17B (BioGRID) [PMID 33961781]; JUN (IntAct) [PMID 25609649]; KIF23 (BioGRID) [PMID 31586073]; KLF12 (IntAct/BioGRID) [PMID 35140242]; KLF15 (IntAct/BioGRID) [PMID 35140242]; KLF16 (IntAct/BioGRID) [PMID 35140242]; KLF6 (IntAct/BioGRID) [PMID 35140242]; KLF8 (IntAct/BioGRID) [PMID 35140242]; KLF9 (IntAct/BioGRID) [PMID 35140242]; LARP7 (BioGRID) [PMID 29845934]; LHX1 (IntAct/BioGRID) [PMID 35140242]; LHX2 (IntAct/BioGRID) [PMID 35140242]; LHX3 (IntAct/BioGRID) [PMID 35140242]; LHX4 (IntAct/BioGRID) [PMID 35140242]; LIN28A (IntAct/BioGRID) [PMID 33961781, 34816099]; LYAR (IntAct/BioGRID) [PMID 17353931, 33961781]; MAFB (BioGRID) [PMID 31822558]; MAGEB2 (BioGRID) [PMID 33961781]; MAP1B (BioGRID) [PMID 35777956]; MAP4K2 (BioGRID) [PMID 32640226].
C7orf50 interacts with MAP4K4 (BioGRID) [PMID 32640226]; MAPRE1 (BioGRID) [PMID 35271311]; MAPT (IntAct/BioGRID) [PMID 26269332]; MAST1 (IntAct/BioGRID) [PMID 32707033]; MEN1 (BioGRID) [PMID 35850772]; MINK1 (BioGRID) [PMID 32640226]; MKI67 (IntAct/BioGRID) [PMID 26949251]; MNDA (IntAct/BioGRID) [PMID 25665578]; MTDH (IntAct/BioGRID) [PMID 34591612]; MYBBP1A (BioGRID) [PMID 33961781]; MYC (BioGRID) [PMID 35013218]; MYCN (BioGRID) [PMID 35013218]; MYO3B (IntAct/BioGRID) [PMID 32707033]; NCL (BioGRID) [PMID 27049334]; NEDD4L (BioGRID) [PMID 19953087]; NEIL1 (BioGRID) [PMID 33961781]; NEK4 (IntAct/BioGRID) [PMID 25798074]; NHLH1 (IntAct/BioGRID) [PMID 35140242]; NOP56 (IntAct/BioGRID) [PMID 26496610]; NPM1 (BioGRID) [PMID 33961781]; NPM3 (BioGRID) [PMID 33961781]; NTRK1 (BioGRID) [PMID 25921289]; PAK4 (IntAct) [PMID 29100370]; PAX9 (IntAct/BioGRID) [PMID 35140242]; PAXIP1 (BioGRID) [PMID 22990118].
C7orf50 interacts with PCNT (IntAct/BioGRID) [PMID 26496610]; PHB1 (BioGRID) [PMID 27025967]; PIH1D1 (BioGRID) [PMID 28515276]; PRKRA (BioGRID) [PMID 33961781]; PRNP (IntAct/BioGRID) [PMID 18482256]; PRR11 (BioGRID) [PMID 26186194]; PSMB6 (BioGRID) [PMID 35831314]; PTK2 (IntAct/BioGRID) [PMID 32707033]; PTPN6 (BioGRID) [PMID 28675297]; PURG (BioGRID) [PMID 33961781]; RAB11A (IntAct/BioGRID) [PMID 29568061]; RAB9A (IntAct/BioGRID) [PMID 29568061]; RAF1 (IntAct) [PMID 37045861]; RARA (BioGRID) [PMID 33961781]; RBM4B (BioGRID) [PMID 33961781]; RECQL4 (BioGRID) [PMID 29229926]; REXO4 (BioGRID) [PMID 33961781]; RNF113A (BioGRID) [PMID 35819319]; RNF151 (BioGRID) [PMID 33961781]; RNF2 (BioGRID) [PMID 24457600]; RPA1 (BioGRID) [PMID 24332808]; RPA2 (BioGRID) [PMID 24332808]; RPA3 (BioGRID) [PMID 24332808]; RPL10 (BioGRID) [PMID 33961781]; RPL11 (BioGRID) [PMID 33961781].
C7orf50 interacts with RPL13 (BioGRID) [PMID 33961781]; RPL13A (BioGRID) [PMID 33961781]; RPL14 (BioGRID) [PMID 33961781, 35271311]; RPL17 (BioGRID) [PMID 33961781]; RPL18A (BioGRID) [PMID 33961781]; RPL19 (BioGRID) [PMID 33961781]; RPL28 (BioGRID) [PMID 33961781]; RPL3 (BioGRID) [PMID 33961781]; RPL30 (BioGRID) [PMID 33961781]; RPL32 (BioGRID) [PMID 35271311]; RPL35 (BioGRID) [PMID 33961781]; RPL36 (BioGRID) [PMID 33961781]; RPL37A (BioGRID) [PMID 33961781]; RPL38 (BioGRID) [PMID 35271311]; RPL4 (BioGRID) [PMID 33961781]; RPL5 (BioGRID) [PMID 35271311]; RPL7A (BioGRID) [PMID 33961781]; RPL8 (BioGRID) [PMID 26186194, 33961781]; RPLP0 (BioGRID) [PMID 33961781]; RPS15 (BioGRID) [PMID 35271311]; RPS6 (IntAct/BioGRID) [PMID 29568061, 33961781]; RPS8 (BioGRID) [PMID 33961781]; RRP9 (BioGRID) [PMID 33961781]; RYBP (IntAct) [PMID 34316702]; SEC61B (BioGRID) [PMID 35271311].
C7orf50 interacts with SERBP1 (BioGRID) [PMID 28695742]; SNRNP70 (BioGRID) [PMID 29802200]; SOX15 (IntAct/BioGRID) [PMID 35140242]; SOX17 (IntAct/BioGRID) [PMID 35140242]; SOX2 (IntAct/BioGRID) [PMID 34732716, 35140242]; SP100 (IntAct/BioGRID) [PMID 24981860]; SP7 (IntAct/BioGRID) [PMID 35140242]; SRP9 (BioGRID) [PMID 35271311]; SRPK1 (IntAct/BioGRID) [PMID 32707033]; SRPK2 (IntAct/BioGRID) [PMID 32707033]; SRPK3 (IntAct/BioGRID) [PMID 32707033]; SRSF1 (BioGRID) [PMID 33961781]; SRSF6 (BioGRID) [PMID 33961781]; STAU1 (BioGRID) [PMID 29395067]; SURF6 (BioGRID) [PMID 33961781]; TEK (IntAct/BioGRID) [PMID 35384245]; THAP1 (IntAct/BioGRID) [PMID 25416956, 32296183]; THAP7 (BioGRID) [PMID 26186194]; TLX2 (IntAct/BioGRID) [PMID 35140242]; TOP2A (BioGRID) [PMID 35271311]; TRIM14 (BioGRID) [PMID 29053956]; TRIM25 (BioGRID) [PMID 29117863]; TRIM67 (BioGRID) [PMID 36215168]; WFS1 (IntAct) [PMID 32814053]; WWP2 (BioGRID) [PMID 31048545].
C7orf50 interacts with XPC (IntAct) [PMID 34591642]; YY1 (IntAct/BioGRID) [PMID 35140242]; ZBTB2 (BioGRID) [PMID 33301849]; ZBTB47 (BioGRID) [PMID 33961781]; ZC3H10 (BioGRID) [PMID 33961781]; ZC3H18 (BioGRID) [PMID 29298432]; ZC3H3 (BioGRID) [PMID 33961781]; ZC3HAV1 (BioGRID) [PMID 33961781]; ZNF346 (BioGRID) [PMID 33961781]; ZNF668 (BioGRID) [PMID 33961781].